Relations of Homo sapiens PMP2 in MSigDB transcription factor motif sets, through Pathway Commons

PMP2 has its expression controlled by LEF1; NF1.